Decreased circulating complement C4 concentration
Homo sapiens, Human Phenotype Ontology gene annotations

Concentration of the complement component C4 in the blood circulation below the lower limit of normal.

Identifier: HP:0045042
Synonyms: Decreased serum complement C4; Decreased serum complement C4 level
Parent terms: is a Reduced circulating complement concentration

Genes with this phenotype in their diseases (35):
- BANK1 (B cell scaffold protein with ankyrin repeats 1): Systemic lupus erythematosus (ORPHA:536, frequent)
- BLK (BLK proto-oncogene, Src family tyrosine kinase): Systemic lupus erythematosus (ORPHA:536, frequent)
- C4A (complement C4A (Chido/Rodgers blood group)): complement component 4a deficiency (OMIM:614380); Systemic lupus erythematosus (ORPHA:536, frequent)
- C4B (complement C4B (Chido/Rodgers blood group)): Systemic lupus erythematosus (ORPHA:536, frequent)
- CR2 (complement C3d receptor 2): Systemic lupus erythematosus (ORPHA:536, frequent)
- CTLA4 (cytotoxic T-lymphocyte associated protein 4): Systemic lupus erythematosus (ORPHA:536, frequent)
- DNASE1 (deoxyribonuclease 1): Systemic lupus erythematosus (ORPHA:536, frequent)
- DNASE1L3 (deoxyribonuclease 1L3): autosomal systemic lupus erythematosus type 16 (OMIM:614420, 17/17)
- ETS1 (ETS proto-oncogene 1, transcription factor): Systemic lupus erythematosus (ORPHA:536, frequent)
- FCGR2B (Fc gamma receptor IIb): Systemic lupus erythematosus (ORPHA:536, frequent)
- FCGR3B (Fc gamma receptor IIIb): Systemic lupus erythematosus (ORPHA:536, frequent)
- HLA-DRB1 (major histocompatibility complex, class II, DR beta 1): Systemic lupus erythematosus (ORPHA:536, frequent)
- IGHG1 (immunoglobulin heavy constant gamma 1 (G1m marker)): Systemic lupus erythematosus (ORPHA:536, frequent)
- IL10 (interleukin 10): Systemic lupus erythematosus (ORPHA:536, frequent)
- IRAK1 (interleukin 1 receptor associated kinase 1): Pediatric systemic lupus erythematosus (ORPHA:93552, very frequent); Systemic lupus erythematosus (ORPHA:536, frequent)
- IRF5 (interferon regulatory factor 5): Systemic lupus erythematosus (ORPHA:536, frequent)
- ITGAM (integrin subunit alpha M): Systemic lupus erythematosus (ORPHA:536, frequent)
- JAZF1 (JAZF zinc finger 1): Systemic lupus erythematosus (ORPHA:536, frequent)
- KIAA0319L (KIAA0319 like): Systemic lupus erythematosus (ORPHA:536, frequent)
- MECP2 (methyl-CpG binding protein 2): Systemic lupus erythematosus (ORPHA:536, frequent)
- PDCD1 (programmed cell death 1): Systemic lupus erythematosus (ORPHA:536, frequent)
- PLCG1 (phospholipase C gamma 1): immune dysregulation, autoimmunity, and autoinflammation (OMIM:620514, 1/1)
- PRKCD (protein kinase C delta): autoimmune lymphoproliferative syndrome, type III caused by mutation in PRKCD (OMIM:615559, 2/3)
- PTPN22 (protein tyrosine phosphatase non-receptor type 22): Systemic lupus erythematosus (ORPHA:536, frequent)
- PXK (PX domain containing serine/threonine kinase like): Systemic lupus erythematosus (ORPHA:536, frequent)
- SAT1 (spermidine/spermine N1-acetyltransferase 1): Pediatric systemic lupus erythematosus (ORPHA:93552, very frequent)
- SERPING1 (serpin family G member 1): hereditary angioedema with C1Inh deficiency (OMIM:106100, 3/3)
- SPP1 (secreted phosphoprotein 1): Pediatric systemic lupus erythematosus (ORPHA:93552, very frequent); Systemic lupus erythematosus (ORPHA:536, frequent)
- STAT4 (signal transducer and activator of transcription 4): Pediatric systemic lupus erythematosus (ORPHA:93552, very frequent); Systemic lupus erythematosus (ORPHA:536, frequent)
- TLR7 (toll like receptor 7): Systemic lupus erythematosus (ORPHA:536, frequent); systemic lupus erythematosus 17 (OMIM:301080, 1/3)
- TNFAIP3 (TNF alpha induced protein 3): Systemic lupus erythematosus (ORPHA:536, frequent)
- TNFSF4 (TNF superfamily member 4): Systemic lupus erythematosus (ORPHA:536, frequent)
- TNIP1 (TNFAIP3 interacting protein 1): Systemic lupus erythematosus (ORPHA:536, frequent)
- TREX1 (three prime repair exonuclease 1): Systemic lupus erythematosus (ORPHA:536, frequent)
- UBE2L3 (ubiquitin conjugating enzyme E2 L3): Systemic lupus erythematosus (ORPHA:536, frequent)
